Relations of Homo sapiens RPS16 in curated interaction databases, through Pathway Commons (part 2 of 2)

RPS16 interacts with RPL17 (IntAct/BioGRID) [PMID 21376236, 22939629, 25901680, 29143818, 35271311]; RPL18 (IntAct/BioGRID) [PMID 22939629, 25901680, 26344197, 29143818, 35271311]; RPL18A (IntAct/BioGRID) [PMID 22939629, 25901680, 26344197, 29143818]; RPL19 (IntAct/BioGRID) [PMID 22939629, 25901680, 26344197, 29143818, 33961781, 35271311]; RPL21 (IntAct/BioGRID) [PMID 22939629, 25901680, 26344197, 29143818, 35271311]; RPL22 (IntAct/BioGRID) [PMID 22939629, 25901680, 26344197, 29143818, 35271311]; RPL23 (IntAct/BioGRID) [PMID 22939629, 25901680, 26344197, 29143818]; RPL23A (IntAct/BioGRID) [PMID 22939629, 25901680, 26344197, 29143818, 33961781, 35271311]; RPL24 (IntAct/BioGRID) [PMID 22939629, 25901680, 26344197, 29143818, 35271311]; RPL26 (IntAct/BioGRID) [PMID 21376236, 25901680, 26344197, 29143818]; RPL26L1 (BioGRID) [PMID 26344197, 33961781, 35271311]; RPL27 (IntAct/BioGRID) [PMID 22939629, 25901680, 26344197, 29143818, 35271311]; RPL27A (IntAct/BioGRID) [PMID 22939629, 25901680, 26344197, 29143818, 35271311]; RPL28 (IntAct/BioGRID) [PMID 25901680, 26344197, 29143818, 35271311]; RPL29 (IntAct/BioGRID) [PMID 22939629, 25901680, 29143818]; RPL3 (IntAct/BioGRID) [PMID 22939629, 25901680, 26344197, 29143818, 35271311]; RPL30 (IntAct/BioGRID) [PMID 22939629, 25901680, 26344197, 29143818, 35271311]; RPL31 (IntAct/BioGRID) [PMID 22939629, 25901680, 26344197, 29143818, 33961781, 35271311]; RPL32 (IntAct/BioGRID) [PMID 22939629, 25901680, 26344197, 29143818, 35271311]; RPL34 (IntAct/BioGRID) [PMID 25901680, 26344197, 29143818, 35271311]; RPL35 (IntAct/BioGRID) [PMID 25901680, 26344197, 29143818, 33961781, 35271311]; RPL35A (IntAct/BioGRID) [PMID 25901680, 26344197, 29143818, 35271311]; RPL36 (IntAct/BioGRID) [PMID 22939629, 25901680, 26344197, 29143818, 35271311]; RPL36A (IntAct) [PMID 25901680, 29143818]; RPL36AL (BioGRID) [PMID 33961781].
RPS16 interacts with RPL37 (IntAct) [PMID 25901680, 29143818]; RPL37A (IntAct/BioGRID) [PMID 22939629, 25901680, 26344197, 29143818, 35271311]; RPL38 (IntAct/BioGRID) [PMID 25901680, 26344197, 29143818, 35271311]; RPL39 (IntAct/BioGRID) [PMID 25901680, 29143818, 35271311]; RPL3L (BioGRID) [PMID 26344197]; RPL4 (IntAct/BioGRID) [PMID 22939629, 25901680, 26344197, 29143818, 35271311]; RPL41 (IntAct) [PMID 25901680, 29143818]; RPL5 (IntAct/BioGRID) [PMID 22939629, 25901680, 26344197, 29143818, 35271311]; RPL6 (IntAct/BioGRID) [PMID 22939629, 25901680, 26344197, 29143818, 35271311]; RPL7 (IntAct/BioGRID) [PMID 21376236, 22939629, 25901680, 26344197, 29143818, 35271311]; RPL7A (IntAct/BioGRID) [PMID 22939629, 25901680, 26344197, 29143818, 35271311]; RPL8 (IntAct/BioGRID) [PMID 22939629, 25901680, 26344197, 29143818, 35271311]; RPL9 (IntAct/BioGRID) [PMID 22939629, 25901680, 26344197, 29143818, 35271311]; RPL9P7 (IntAct/BioGRID) [PMID 22939629, 25901680, 26344197, 29143818, 35271311]; RPL9P8 (IntAct/BioGRID) [PMID 22939629, 25901680, 26344197, 29143818, 35271311]; RPLP0 (BioGRID) [PMID 22939629, 26344197, 35271311]; RPLP0P6 (BioGRID) [PMID 22939629]; RPLP1 (BioGRID) [PMID 22939629, 26344197, 35271311]; RPLP2 (BioGRID) [PMID 22939629, 26344197, 35271311]; RPP30 (BioGRID) [PMID 35271311]; RPS10 (IntAct/BioGRID) [PMID 22863883, 22939629, 25901680, 26344197, 29143818, 33961781 and 1 more]; RPS10P5 (BioGRID) [PMID 22939629]; RPS11 (IntAct/BioGRID) [PMID 20951136, 22939629, 25901680, 26344197, 29143818, 35271311]; RPS12 (IntAct/BioGRID) [PMID 20951136, 22863883, 22939629, 26344197, 29143818]; RPS13 (IntAct/BioGRID) [PMID 22863883, 22939629, 25901680, 26344197, 29143818, 33961781 and 1 more].
RPS16 interacts with RPS14 (IntAct/BioGRID) [PMID 20951136, 22863883, 22939629, 25901680, 26344197, 29143818 and 1 more]; RPS15 (IntAct/BioGRID) [PMID 22939629, 25901680, 26344197, 29143818, 33961781, 35271311]; RPS15A (IntAct/BioGRID) [PMID 22863883, 22939629, 25901680, 26344197, 29143818, 35271311]; RPS17 (IntAct/BioGRID) [PMID 20951136, 22939629, 25901680, 26344197, 29143818, 35271311]; RPS18 (IntAct/BioGRID) [PMID 22863883, 25901680, 26344197, 29143818, 35271311]; RPS19 (IntAct/BioGRID) [PMID 20951136, 22863883, 22939629, 25901680, 26344197, 29143818 and 3 more]; RPS2 (IntAct/BioGRID) [PMID 22863883, 22939629, 25901680, 26344197, 29143818, 33961781 and 1 more]; RPS20 (IntAct/BioGRID) [PMID 20951136, 22863883, 22939629, 25901680, 26344197, 29143818 and 1 more]; RPS21 (IntAct/BioGRID) [PMID 20951136, 22863883, 22939629, 25901680, 29143818, 35271311]; RPS23 (IntAct/BioGRID) [PMID 22863883, 22939629, 25901680, 26344197, 29143818, 35271311]; RPS24 (IntAct/BioGRID) [PMID 22863883, 22939629, 25901680, 29143818, 33961781, 35271311]; RPS25 (IntAct/BioGRID) [PMID 20951136, 22863883, 22939629, 25901680, 26344197, 29143818 and 1 more]; RPS26 (IntAct/BioGRID) [PMID 20951136, 22863883, 22939629, 25901680, 26344197, 29143818 and 1 more]; RPS27 (IntAct/BioGRID) [PMID 22863883, 25901680, 26344197, 29143818]; RPS27A (IntAct/BioGRID) [PMID 22939629, 25901680, 29143818]; RPS27L (BioGRID) [PMID 22939629, 35271311]; RPS28 (IntAct/BioGRID) [PMID 20951136, 22863883, 22939629, 25901680, 29143818, 35271311]; RPS29 (IntAct/BioGRID) [PMID 20951136, 22863883, 22939629, 25901680, 29143818]; RPS3 (IntAct/BioGRID) [PMID 22863883, 22939629, 25901680, 26344197, 29143818, 33961781 and 1 more]; RPS3A (IntAct/BioGRID) [PMID 22863883, 22939629, 25901680, 26344197, 29143818, 33961781 and 1 more]; RPS4X (IntAct/BioGRID) [PMID 6188845, 22863883, 22939629, 25901680, 26344197, 29143818 and 1 more]; RPS4Y2 (BioGRID) [PMID 33961781]; RPS5 (IntAct/BioGRID) [PMID 22863883, 22939629, 25901680, 26344197, 29143818, 35271311]; RPS6 (IntAct/BioGRID) [PMID 22863883, 22939629, 25901680, 26344197, 29143818, 33961781 and 1 more]; RPS7 (IntAct/BioGRID) [PMID 22863883, 22939629, 25901680, 26344197, 29143818, 35271311].
RPS16 interacts with RPS8 (IntAct/BioGRID) [PMID 22863883, 22939629, 25901680, 26344197, 29143818, 33961781 and 1 more]; RPS9 (IntAct/BioGRID) [PMID 22863883, 22939629, 25901680, 26344197, 29143818, 35271311]; RPSA (IntAct/BioGRID) [PMID 22863883, 22939629, 25901680, 26344197, 29143818, 33961781 and 1 more]; RPSA2 (BioGRID) [PMID 33961781]; RRBP1 (BioGRID) [PMID 35271311]; RRP12 (BioGRID) [PMID 33961781]; RRP1B (IntAct/BioGRID) [PMID 20926688, 35271311]; RRS1 (IntAct/BioGRID) [PMID 28514442, 33961781]; RSBN1 (BioGRID) [PMID 35271311]; RSBN1L (BioGRID) [PMID 33961781, 35271311]; RSL1D1 (BioGRID) [PMID 33961781, 35271311]; RTCB (BioGRID) [PMID 35271311]; RTRAF (BioGRID) [PMID 35271311]; RUFY1 (BioGRID) [PMID 36282215]; SDAD1 (BioGRID) [PMID 35271311]; SEC61A1 (BioGRID) [PMID 35271311]; SEC61B (BioGRID) [PMID 35271311]; SEC61G (BioGRID) [PMID 35271311]; SERBP1 (BioGRID) [PMID 35271311]; SF3B2 (BioGRID) [PMID 33961781]; SFN (BioGRID) [PMID 17361185]; SFPQ (BioGRID) [PMID 35271311]; SGPL1 (BioGRID) [PMID 35271311]; SIRT7 (BioGRID) [PMID 22586326]; SKI (BioGRID) [PMID 25670202].
RPS16 interacts with SKIC2 (BioGRID) [PMID 35271311]; SKIC3 (BioGRID) [PMID 35271311]; SLX9 (BioGRID) [PMID 33961781]; SMURF1 (BioGRID) [PMID 23184937]; SNAI1 (BioGRID) [PMID 29331416]; SNCA (BioGRID) [PMID 36634849]; SND1 (BioGRID) [PMID 22863883, 35271311]; SNRNP70 (BioGRID) [PMID 29802200]; SON (BioGRID) [PMID 35271311]; SOX2 (BioGRID) [PMID 21280222]; SPAST (BioGRID) [PMID 35271311]; SPATS2L (BioGRID) [PMID 35271311]; SPDL1 (BioGRID) [PMID 30258100]; SPOP (BioGRID) [PMID 32905556]; SPRTN (BioGRID) [PMID 33567341]; SQSTM1 (BioGRID) [PMID 30581152]; SRBD1 (BioGRID) [PMID 33961781]; SRFBP1 (BioGRID) [PMID 33961781]; SRP19 (BioGRID) [PMID 35271311]; SRP54 (BioGRID) [PMID 35271311]; SRP68 (BioGRID) [PMID 35271311]; SRP72 (BioGRID) [PMID 35271311]; SRP9 (BioGRID) [PMID 35271311]; SRPK1 (BioGRID) [PMID 35271311]; SRPK2 (BioGRID) [PMID 35271311].
RPS16 interacts with SRPRA (BioGRID) [PMID 35271311]; SRPRB (BioGRID) [PMID 35271311]; SRSF4 (BioGRID) [PMID 33961781]; SRSF5 (BioGRID) [PMID 33961781]; SRSF6 (BioGRID) [PMID 33961781]; SRSF9 (BioGRID) [PMID 35271311]; SSB (BioGRID) [PMID 35271311]; SSR3 (BioGRID) [PMID 35271311]; SSR4 (BioGRID) [PMID 35271311]; STAU1 (BioGRID) [PMID 35271311]; STAU2 (BioGRID) [PMID 35271311]; STIP1 (BioGRID) [PMID 33239621]; STRBP (BioGRID) [PMID 33961781]; SURF6 (BioGRID) [PMID 33961781]; SUZ12 (BioGRID) [PMID 33961781, 35271311]; TAF1 (BIND) [PMID 12808131]; TAGLN (IntAct) [PMID 32774160]; TARBP2 (BioGRID) [PMID 35271311]; TARDBP (BioGRID) [PMID 20020773]; TAX1BP1 (BioGRID) [PMID 33545068]; TBC1D15 (BioGRID) [PMID 33961781]; TBC1D17 (BioGRID) [PMID 33961781]; TBL3 (BioGRID) [PMID 35271311]; TEFM (BioGRID) [PMID 35271311]; TERF1 (BioGRID) [PMID 20811636].
RPS16 interacts with TFB1M (BioGRID) [PMID 33961781]; TFCP2 (BioGRID) [PMID 31501420]; THAP11 (BioGRID) [PMID 33961781]; THAP12 (BioGRID) [PMID 33961781]; TLE2 (BioGRID) [PMID 37689310]; TNFRSF1A (IntAct) [PMID 14743216]; TNFRSF1B (IntAct) [PMID 14743216]; TOE1 (BioGRID) [PMID 33961781]; TOP2A (BioGRID) [PMID 35271311]; TOP2B (BioGRID) [PMID 35271311]; TOP3B (BioGRID) [PMID 35271311]; TP53 (BioGRID) [PMID 25144556]; TPT1 (IntAct) [PMID 27607350]; TRA2B (BioGRID) [PMID 35271311]; TRADD (IntAct) [PMID 14743216]; TRIM24 (BioGRID) [PMID 35803934]; TRIM25 (BioGRID) [PMID 29117863]; TRIM28 (BioGRID) [PMID 29955894]; TRIM31 (BioGRID) [PMID 34650049]; TRIM37 (BioGRID) [PMID 33194618]; TRIM63 (IntAct) [PMID 31391242]; TRIM67 (BioGRID) [PMID 36215168]; TRIM71 (BioGRID) [PMID 33961781]; TRIP4 (BioGRID) [PMID 27684187, 33961781]; TRMT1L (BioGRID) [PMID 33961781, 35271311].
RPS16 interacts with TSPYL1 (BioGRID) [PMID 35271311]; TSPYL2 (BioGRID) [PMID 33961781]; TSR1 (BioGRID) [PMID 22863883, 33961781, 35271311]; TUBG1 (BioGRID) [PMID 23443559]; TUBGCP4 (BioGRID) [PMID 23443559]; TUFM (BioGRID) [PMID 22939629]; TUT7 (BioGRID) [PMID 33961781]; TXN2 (BioGRID) [PMID 22939629]; U2SURP (BioGRID) [PMID 33961781]; UBA5 (BioGRID) [PMID 35271311]; UBA52 (IntAct) [PMID 25901680, 29143818]; UBL4A (BioGRID) [PMID 23246001]; UFL1 (BioGRID) [PMID 32807901]; UFM1 (BioGRID) [PMID 35271311]; UPF1 (BioGRID) [PMID 35271311]; UQCRB (BioGRID) [PMID 22939629]; USP1 (BioGRID) [PMID 34154657]; USP10 (BioGRID) [PMID 35271311]; USP16 (BioGRID) [PMID 35271311]; UTP14A (BioGRID) [PMID 35271311]; UTP3 (BioGRID) [PMID 33961781]; VAPA (BioGRID) [PMID 26344197]; VCAM1 (IntAct/BioGRID) [PMID 19738201, 22623428]; VHL (IntAct) [PMID 17353931]; VIRMA (BioGRID) [PMID 29507755].
RPS16 interacts with VRK1 (BioGRID) [PMID 28927264]; WDR3 (BioGRID) [PMID 35271311]; WDR4 (IntAct/DIP/BioGRID) [PMID 26751069]; WDR5 (BioGRID) [PMID 33022573, 37689310]; WDR6 (BioGRID) [PMID 35271311]; WSB2 (BioGRID) [PMID 37689310]; WWP1 (BioGRID) [PMID 35264565]; WWP2 (BioGRID) [PMID 31048545]; XPO1 (BioGRID) [PMID 26673895]; XRN1 (BioGRID) [PMID 33961781, 35271311]; YAP1 (BioGRID) [PMID 31501420]; YBX1 (BioGRID) [PMID 33961781]; YBX2 (BioGRID) [PMID 33961781]; YBX3 (BioGRID) [PMID 33961781]; YTHDC2 (BioGRID) [PMID 33961781, 35271311]; YTHDF1 (BioGRID) [PMID 33961781, 35271311]; ZBTB1 (BioGRID) [PMID 24657165]; ZBTB11 (BioGRID) [PMID 33961781]; ZBTB24 (BioGRID) [PMID 33961781]; ZC3H15 (BioGRID) [PMID 35271311]; ZC3H18 (IntAct/BioGRID) [PMID 29298432]; ZC3H8 (BioGRID) [PMID 33961781]; ZCCHC9 (BioGRID) [PMID 33961781]; ZCRB1 (BioGRID) [PMID 33961781]; ZEB1 (BioGRID) [PMID 34462429].
RPS16 interacts with ZFP36L2 (BioGRID) [PMID 29449217]; ZFR (BioGRID) [PMID 33961781, 35271311]; ZKSCAN8 (BioGRID) [PMID 33961781]; ZNF22 (BioGRID) [PMID 33961781]; ZNF346 (BioGRID) [PMID 33961781]; ZNF574 (BioGRID) [PMID 33961781]; ZNF598 (BioGRID) [PMID 28685749, 35271311]; ZNF622 (BioGRID) [PMID 35271311]; ZNF629 (BioGRID) [PMID 33961781]; ZNF668 (BioGRID) [PMID 33961781]; ZNF689 (BioGRID) [PMID 33961781]; ZNF724 (BioGRID) [PMID 33961781]; ZNF746 (BioGRID) [PMID 25315684, 33961781]; ZNF92 (BioGRID) [PMID 33961781]; ZRANB1 (BioGRID) [PMID 35944360].
RPS16 is in a complex with ACTA2 (CORUM) [PMID 12777385]; ACTG2 (CORUM) [PMID 12777385]; BRIX1 (CORUM) [PMID 12777385]; DDX21 (CORUM) [PMID 12777385]; DHX9 (CORUM) [PMID 12777385]; EBNA1BP2 (CORUM) [PMID 12777385]; EEF1A1 (CORUM) [PMID 12777385]; EEF2 (CORUM) [PMID 12777385]; FAU (IntAct/CORUM) [PMID 14681386, 14681455, 15883184, 25901680, 30075139]; FBL (CORUM) [PMID 12777385]; GNL3 (CORUM) [PMID 12777385]; H1-10 (CORUM) [PMID 12777385]; H1-3 (CORUM) [PMID 12777385]; H2BC14 (CORUM) [PMID 12777385]; HNRNPA1 (CORUM) [PMID 12777385]; HNRNPM (CORUM) [PMID 12777385]; HNRNPU (CORUM) [PMID 12777385]; IGF2BP1 (CORUM) [PMID 12777385]; ILF2 (CORUM) [PMID 12777385]; ILF3 (CORUM) [PMID 12777385]; LUC7L2 (CORUM) [PMID 12777385]; LYAR (CORUM) [PMID 12777385]; MYBBP1A (CORUM) [PMID 12777385]; NAP1L1 (CORUM) [PMID 12777385]; NCL (CORUM) [PMID 12777385].
RPS16 is in a complex with NOLC1 (CORUM) [PMID 12777385]; NOP56 (CORUM) [PMID 12777385]; NOP58 (CORUM) [PMID 12777385]; NPM1 (CORUM) [PMID 12777385]; PWP1 (CORUM) [PMID 12777385]; RACK1 (IntAct) [PMID 14681455, 25901680, 30075139]; RBM28 (CORUM) [PMID 12777385]; RNA18S5 (IntAct) [PMID 14681455, 25901680, 30075139]; RPL10 (CORUM) [PMID 12777385, 14681386]; RPL10A (CORUM) [PMID 12777385, 14681386]; RPL11 (CORUM) [PMID 12777385, 14681386]; RPL12 (CORUM) [PMID 12777385, 14681386]; RPL13 (CORUM) [PMID 12777385, 14681386]; RPL13A (CORUM) [PMID 12777385, 14681386]; RPL14 (CORUM) [PMID 12777385, 14681386]; RPL15 (CORUM) [PMID 12777385, 14681386]; RPL17 (CORUM) [PMID 12777385, 14681386]; RPL18 (CORUM) [PMID 12777385, 14681386]; RPL18A (CORUM) [PMID 12777385, 14681386]; RPL19 (CORUM) [PMID 12777385, 14681386]; RPL21 (CORUM) [PMID 12777385, 14681386]; RPL22 (CORUM) [PMID 12777385, 14681386]; RPL23 (CORUM) [PMID 12777385, 14681386]; RPL23A (CORUM) [PMID 12777385, 14681386]; RPL24 (CORUM) [PMID 12777385, 14681386].
RPS16 is in a complex with RPL26 (CORUM) [PMID 12777385, 14681386]; RPL27 (CORUM) [PMID 12777385, 14681386]; RPL27A (CORUM) [PMID 12777385, 14681386]; RPL28 (CORUM) [PMID 12777385, 14681386]; RPL29 (CORUM) [PMID 12777385, 14681386]; RPL3 (CORUM) [PMID 12777385, 14681386]; RPL30 (CORUM) [PMID 12777385, 14681386]; RPL31 (CORUM) [PMID 12777385, 14681386]; RPL32 (CORUM) [PMID 12777385, 14681386]; RPL34 (CORUM) [PMID 14681386]; RPL35 (CORUM) [PMID 12777385, 14681386]; RPL35A (CORUM) [PMID 12777385, 14681386]; RPL36 (CORUM) [PMID 12777385, 14681386]; RPL36A (CORUM) [PMID 12777385, 14681386]; RPL37 (CORUM) [PMID 14681386]; RPL37A (CORUM) [PMID 12777385, 14681386]; RPL38 (CORUM) [PMID 14681386]; RPL39 (CORUM) [PMID 12777385, 14681386]; RPL4 (CORUM) [PMID 12777385, 14681386]; RPL41 (CORUM) [PMID 14681386]; RPL5 (CORUM) [PMID 12777385, 14681386]; RPL6 (CORUM) [PMID 12777385, 14681386]; RPL7 (CORUM) [PMID 12777385, 14681386]; RPL7A (CORUM) [PMID 12777385, 14681386]; RPL8 (CORUM) [PMID 12777385, 14681386].
RPS16 is in a complex with RPL9 (CORUM) [PMID 12777385, 14681386]; RPL9P7 (CORUM) [PMID 12777385, 14681386]; RPL9P8 (CORUM) [PMID 12777385, 14681386]; RPLP0 (CORUM) [PMID 12777385, 14681386]; RPLP1 (CORUM) [PMID 12777385, 14681386]; RPLP2 (CORUM) [PMID 12777385, 14681386]; RPS10 (IntAct/CORUM) [PMID 14681386, 14681455, 15883184, 25901680, 30075139]; RPS11 (IntAct/CORUM) [PMID 12777385, 14681386, 14681455, 15883184, 25901680, 30075139]; RPS12 (IntAct/CORUM) [PMID 12777385, 14681386, 14681455, 15883184, 25901680, 30075139]; RPS13 (IntAct/CORUM) [PMID 12777385, 14681386, 14681455, 15883184, 25901680, 30075139]; RPS14 (IntAct/CORUM) [PMID 12777385, 14681386, 14681455, 15883184, 25901680, 30075139]; RPS15 (IntAct/CORUM) [PMID 12777385, 14681386, 14681455, 15883184, 25901680, 30075139]; RPS15A (IntAct/CORUM) [PMID 12777385, 14681386, 14681455, 15883184, 25901680, 30075139]; RPS17 (IntAct/CORUM) [PMID 12777385, 14681386, 14681455, 15883184, 25901680, 30075139]; RPS18 (IntAct/CORUM) [PMID 12777385, 14681386, 14681455, 15883184, 25901680, 30075139]; RPS19 (IntAct/CORUM) [PMID 14681386, 14681455, 15883184, 25901680, 30075139]; RPS2 (IntAct/CORUM) [PMID 12777385, 14681386, 14681455, 15883184, 25901680, 30075139]; RPS20 (IntAct/CORUM) [PMID 14681386, 14681455, 15883184, 25901680, 30075139]; RPS21 (IntAct/CORUM) [PMID 14681386, 14681455, 15883184, 25901680, 30075139]; RPS23 (IntAct/CORUM) [PMID 12777385, 14681386, 14681455, 15883184, 25901680, 30075139]; RPS24 (IntAct/CORUM) [PMID 12777385, 14681386, 14681455, 15883184, 25901680, 30075139]; RPS25 (IntAct/CORUM) [PMID 14681386, 14681455, 15883184, 25901680, 30075139]; RPS26 (IntAct/CORUM) [PMID 14681386, 14681455, 15883184, 25901680, 30075139]; RPS27 (CORUM) [PMID 14681386]; RPS27A (IntAct/CORUM) [PMID 14681386, 14681455, 15883184, 25901680, 30075139].
RPS16 is in a complex with RPS28 (IntAct/CORUM) [PMID 14681386, 14681455, 15883184, 25901680, 30075139]; RPS29 (IntAct/CORUM) [PMID 12777385, 14681386, 14681455, 15883184, 25901680, 30075139]; RPS3 (IntAct/CORUM) [PMID 14681386, 14681455, 15883184, 25901680, 30075139]; RPS3A (IntAct/CORUM) [PMID 12777385, 14681386, 14681455, 15883184, 25901680, 30075139]; RPS4X (CORUM) [PMID 14681386, 15883184]; RPS4Y1 (CORUM) [PMID 14681386]; RPS5 (IntAct/CORUM) [PMID 14681386, 14681455, 15883184, 25901680, 30075139]; RPS6 (IntAct/CORUM) [PMID 12777385, 14681386, 14681455, 15883184, 25901680, 30075139]; RPS7 (IntAct/CORUM) [PMID 12777385, 14681386, 14681455, 15883184, 25901680, 30075139]; RPS8 (IntAct/CORUM) [PMID 12777385, 14681386, 14681455, 15883184, 25901680, 30075139]; RPS9 (IntAct/CORUM) [PMID 12777385, 14681386, 14681455, 15883184, 25901680, 30075139]; RPSA (IntAct/CORUM) [PMID 14681386, 14681455, 15883184, 25901680, 30075139]; RSL1D1 (CORUM) [PMID 12777385]; SCYL2 (CORUM) [PMID 12777385]; SLC25A5 (CORUM) [PMID 12777385]; SNU13 (CORUM) [PMID 12777385]; SRP14 (CORUM) [PMID 12777385]; SRPK1 (CORUM) [PMID 12777385]; TCOF1 (CORUM) [PMID 12777385]; TOP1 (CORUM) [PMID 12777385]; TUBA1A (CORUM) [PMID 12777385]; TUBB1 (CORUM) [PMID 12777385]; TUFM (CORUM) [PMID 12777385]; U2AF1 (CORUM) [PMID 12777385]; U2AF2 (CORUM) [PMID 12777385].
RPS16 is in a complex with UBA52 (CORUM) [PMID 14681386]; YBX1 (CORUM) [PMID 12777385].